Organism: Homo sapiens
Source: Comparative Toxicogenomics Database

Marker or mechanism genes (4):
- C9orf72 (C9orf72-SMCR8 complex subunit): PMID 33661518
- POMC (proopiomelanocortin): PMID 4340068
- RPGRIP1L (RPGRIP1 like): PMID 17558407, 17558409
- SCD (stearoyl-CoA desaturase): PMID 21661758

Disease: Eye Diseases
Identifier: MESH:D005128
